negative regulation of mRNA catabolic process
Macaca mulatta, Gene Ontology annotations

Any process that stops, prevents or reduces the frequency, rate or extent of mRNA catabolic process.

Identifier: GO:1902373
Synonyms: down regulation of mRNA breakdown; down regulation of mRNA catabolic process; down regulation of mRNA catabolism; down regulation of mRNA degradation; down-regulation of mRNA breakdown; down-regulation of mRNA catabolic process
Parent terms: is a positive regulation of gene expression; is a regulation of mRNA catabolic process; is a negative regulation of RNA catabolic process; is a negative regulation of mRNA metabolic process
Regulates: negatively regulates mRNA catabolic process
Child terms with annotated genes: mRNA stabilization (49); negative regulation of deadenylation-dependent decapping of nuclear-transcribed mRNA (1); negative regulation of nuclear-transcribed mRNA catabolic process, deadenylation-dependent decay (10); negative regulation of mitochondrial mRNA catabolic process (2); negative regulation of nuclear-transcribed mRNA catabolic process, nonsense-mediated decay (7)
Aspect: biological process
Evidence codes: IEA electronic annotation

Genes annotated directly: involved in, IEA (5):
PKP3, FXR1, A1CF, RBM46, PKP1

Further genes annotated to more specific terms (58):
- A0A1D5RGM0
- ADARB2 (adenosine deaminase RNA specific B2 (inactive))
- ANGEL2 (angel homolog 2)
- APOBEC1 (apolipoprotein B mRNA editing enzyme catalytic subunit 1)
- AXIN2 (axin 2)
- BOLL (boule homolog, RNA binding protein)
- CSDE1 (cold shock domain containing E1)
- DAZL (deleted in azoospermia like)
- DHX34 (DExH-box helicase 34)
- DHX9 (DExH-box helicase 9)
- DND1 (DND microRNA-mediated repression inhibitor 1)
- E2F1 (E2F transcription factor 1)
- EIF4ENIF1 (eukaryotic translation initiation factor 4E nuclear import factor 1)
- ELAVL1 (ELAV like RNA binding protein 1)
- ELAVL4 (ELAV like RNA binding protein 4)
- FAM76B (family with sequence similarity 76 member B)
- FBLL1 (fibrillarin like 1)
- HNRNPAB (heterogeneous nuclear ribonucleoprotein A/B)
- HNRNPD (heterogeneous nuclear ribonucleoprotein D)
- HNRNPU (heterogeneous nuclear ribonucleoprotein U)
- IGF2BP1 (insulin like growth factor 2 mRNA binding protein 1)
- IGF2BP2 (insulin like growth factor 2 mRNA binding protein 2)
- IGF2BP3 (insulin like growth factor 2 mRNA binding protein 3)
- IKBKE (inhibitor of nuclear factor kappa B kinase subunit epsilon)
- LARP1 (La ribonucleoprotein 1, translational regulator)
- LARP1B (La ribonucleoprotein 1B)
- LOC100271729 (uncharacterized LOC100271729)
- LRPPRC (leucine rich pentatricopeptide repeat containing)
- MAPKAPK2 (MAPK activated protein kinase 2)
- MEIOC (meiosis specific with coiled-coil domain)
- METTL14 (methyltransferase 14, N6-adenosine-methyltransferase non-catalytic subunit)
- MYD88 (MYD88 innate immune signal transduction adaptor)
- NBAS (NBAS subunit of NRZ tethering complex)
- NOCT (nocturnin)
- PABPC1 (poly(A) binding protein cytoplasmic 1)
- PAIP1 (poly(A) binding protein interacting protein 1)
- PRRC2A (proline rich coiled-coil 2A)
- QKI (QKI, KH domain containing RNA binding)
- RBM24 (RNA binding motif protein 24)
- RBM47 (RNA binding motif protein 47)
- SLIRP (SRA stem-loop interacting RNA binding protein)
- SYNCRIP (synaptotagmin binding cytoplasmic RNA interacting protein)
- TARDBP (TAR DNA binding protein)
- TENT4A (terminal nucleotidyltransferase 4A)
- TENT5A (terminal nucleotidyltransferase 5A)
- TENT5B (terminal nucleotidyltransferase 5B)
- TENT5C (terminal nucleotidyltransferase 5C)
- TENT5D (terminal nucleotidyltransferase 5D)
- THRAP3 (thyroid hormone receptor associated protein 3)
- TIRAP (TIR domain containing adaptor protein)
- TOB1 (transducer of ERBB2, 1)
- TRAF2 (TNF receptor associated factor 2)
- TRAF3IP2 (TRAF3 interacting protein 2)
- TRAF5 (TNF receptor associated factor 5)
- UPF3A (UPF3A regulator of nonsense mediated mRNA decay)
- VIP (vasoactive intestinal peptide)
- ZC3H14 (zinc finger CCCH-type containing 14)
- ZFP36 (ZFP36 ring finger protein)
